Organism: Homo sapiens
Source: Enrichr library Rare Diseases GeneRIF ARCHS4 Predictions
Set type: genes associated with a disease
Resource: https://www.ncbi.nlm.nih.gov/gene/about-generif

Genes (200):
ARFGEF2 DSC1 GJA1 DYNC1H1 BLTP2 VPS13D CAST LGALS7B KIF5B LCE2A KPRP ZNF750 PICALM CDC50A SERPINA12 UBR3 CRYBG3 SACS XPOT LCE1E WDR26 GAN CMPK1 IFFO2 AFF4
TAOK1 KRT6C CAPZA1 ANO6 SCEL KIF13A ATP2B4 RALGAPB DLG1 KPLCE CDSN ITCH PCMTD1 CD2AP FLG2 KLK7 HUWE1 SPOPL PPP4R3A LORICRIN POF1B KPNA4 RNF169 AC108039.3 GNG12
LCE1A IQGAP1 SLK UBE3C IL37 TMED7 LCE2C NEK7 LCE1C RAPH1 CTNNB1 OPA1 DSP HAL PTP4A2 KRT10 LCE1F SETD7 SERPINB7 TMOD3 ZDHHC20 MT1XP1 MED13L FLG ARHGEF12
ACTR3 ADAM9 CEP350 TRIM29 RANBP2 SOS2 TJP1 IL36RN CLOCK NFAT5 SPTBN1 YES1 EIF4B HECTD1 CALML5 SASH1 GSDMD CERS3 USP24 EFR3A FZD6 PPP6R3 EIF3A POLR1F MTPN
MYOF RP5-882O7.1 NR1D2 BPNT2 MED13 BIRC6 WSB2 BLTP1 CANX ITGB1 CLCN3 ITPRID2 EEA1 CLTC LCE2D PDS5A ATP11B STRN MAP3K2 KTN1 KRT1 KRT2 KRT77 CAMSAP2 DNAJC13
TNPO1 NCCRP1 STAG1 WNK1 SERPINB13 LCE1B FHIP1A GPSM2 TRIP12 DSC3 ZC3H11A TRIO GOLGA4 SPCS3 LY6G6C LCE2B NIN FRMD6 SLC38A2 ACTR2 TP63 PERP ARHGAP21 ARHGAP29 ADAM10
CEP85L ATP13A3 BMPR2 TM9SF3 BPIFC SACK1B ASCC3 RAD23B CSNK1A1 SERPINB12 TANC1 GLTP AHNAK NOTCH2 GJB6 ABCA12 TASOR2 HIPK3 WFDC5 PANK3 SF3B2 WDFY3 ITPRIPL2 YWHAZ MCTP2
ANLN ATL3 TWF1 ZFP91 TEAD1 LCE6A ARF6 CAPNS2 FAT1 MACF1 AHNAK2 NCKAP1 DST DMKN UHMK1 XG IPO7 CPEB2 KRTDAP AADACL2 CASP14 MPP7 ASPRV1 AHCTF1 OSBPL8

Gene list: Loose anagen hair syndrome
